Organism: Homo sapiens
Source: DSigDB
Evidence: ChEMBL activity

Targets (5):
- ATAD5 (ATPase family AAA domain containing 5): Potency 1635.3 nM
- HTT (huntingtin): Potency 3548.1 nM
- NFE2L2 (NFE2 like bZIP transcription factor 2): Potency 5173.5 nM
- S1PR1 (sphingosine-1-phosphate receptor 1): IC50 3655.0 nM
- S1PR4 (sphingosine-1-phosphate receptor 4): IC50 581.0 nM

Compound: GNF-Pf-78
